Disease: spinocerebellar ataxia 44
Species: Rattus norvegicus
Database: Rat Genome Database disease ontology annotations
Description: An autosomal dominant cerebellar ataxia that has material basis in heterozygous mutation in the GRM1 gene on chromosome 6q24.
Identifier: DOID:0080286
Synonyms: SCA44
Parent terms: is a autosomal dominant cerebellar ataxia
Evidence codes: ISO sequence orthology

Genes annotated directly (1):
- Grm1 (glutamate metabotropic receptor 1): ISO from OMIM; ISO from ClinVar PMID:22448230
